Organism: Homo sapiens
Source: Harmonizome dataset HPO Gene-Disease Associations
Set type: phenotype
Association: gene-phenotype associations by mapping disease genes to disease phenotypes
Measurement: association by data aggregation

Genes (47):
- MKKS (MKKS centrosomal shuttling protein)
- CTLA4 (cytotoxic T-lymphocyte associated protein 4)
- TRIM32 (tripartite motif containing 32)
- TTC8 (tetratricopeptide repeat domain 8)
- BBS9 (Bardet-Biedl syndrome 9)
- LHX4 (LIM homeobox 4)
- BBS12 (Bardet-Biedl syndrome 12)
- CEP290 (centrosomal protein 290)
- BBS10 (Bardet-Biedl syndrome 10)
- SIX3 (SIX homeobox 3)
- PROKR2 (prokineticin receptor 2)
- HESX1 (HESX homeobox 1)
- CTNS (cystinosin, lysosomal cystine transporter)
- BBS2 (Bardet-Biedl syndrome 2)
- OCRL (OCRL inositol polyphosphate-5-phosphatase)
- BBS1 (Bardet-Biedl syndrome 1)
- SLC52A2 (solute carrier family 52 member 2)
- ARNT2 (aryl hydrocarbon receptor nuclear translocator 2)
- STRADA (STE20 related adaptor alpha)
- SLC52A3 (solute carrier family 52 member 3)
- WFS1 (wolframin ER transmembrane glycoprotein)
- BBS7 (Bardet-Biedl syndrome 7)
- LZTFL1 (leucine zipper transcription factor like 1)
- BMP4 (bone morphogenetic protein 4)
- IFT27 (intraflagellar transport 27)
- TP63 (tumor protein p63)
- CISD2 (CDGSH iron sulfur domain 2)
- WDPCP (WD repeat containing planar cell polarity effector)
- HLA-DPB1 (major histocompatibility complex, class II, DP beta 1)
- AQP2 (aquaporin 2)
- MKS1 (MKS transition zone complex subunit 1)
- VPS33B (VPS33B late endosome and lysosome associated)
- BBS5 (Bardet-Biedl syndrome 5)
- OTX2 (orthodenticle homeobox 2)
- PRTN3 (proteinase 3)
- BBS4 (Bardet-Biedl syndrome 4)
- VIPAS39 (VPS33B interacting protein, apical-basolateral polarity regulator, spe-39 homolog)
- GLA (galactosidase alpha)
- ALMS1 (ALMS1 centrosome and basal body associated protein)
- FGFR1 (fibroblast growth factor receptor 1)
- ARL6 (ARF like GTPase 6)
- GLI2 (GLI family zinc finger 2)
- SIX6 (SIX homeobox 6)
- SOX2 (SRY-box transcription factor 2)
- PTPN22 (protein tyrosine phosphatase non-receptor type 22)
- AVP (arginine vasopressin)
- SOX3 (SRY-box transcription factor 3)

Gene list: diabetes insipidus
Link: http://compbio.charite.de/hpoweb/showterm?id=HP:0000873
